Organism: Arabidopsis thaliana
Source: Gene Ontology annotations
Aspect: molecular function
Evidence codes: IBA biological aspect of ancestor; IEA electronic annotation; ISS sequence or structural similarity

Genes annotated directly (3):
- AT3G55140 (Pectin lyase-like superfamily protein): enables, IEA
- AT59: enables, IEA; ISS; IBA; ISS PMID:9278171
- PMR6 (Pectin lyase-like superfamily protein): enables, IEA; IBA; ISS PMID:12215508

Genes annotated directly: enables, IEA; IBA (23):
AT1G04680, AT1G11920, AT1G30350, AT1G67750, AT2G02720, AT3G01270, AT3G07010, AT3G09540, AT3G24230, AT3G24670, AT3G27400, AT3G53190, AT4G13210, AT4G13710, AT4G22090, AT4G24780, AT5G04310, AT5G09280, AT5G15110, AT5G48900, AT5G55720, AT5G63180, RHS14

GO term: pectate lyase activity
Catalysis of the reaction: a pectate = a pectate + a pectate oligosaccharide with 4-(4-deoxy-alpha-D-galact-4-enuronosyl)-D-galacturonate end. This reaction is the eliminative cleavage of pectate to give oligosaccharides with 4-deoxy-alpha-D-gluc-4-enuronosyl groups at their non-reducing ends.
Identifier: GO:0030570
Parent terms: is a carbon-oxygen lyase activity, acting on polysaccharides
